Organism: Danio rerio
Source: Gene Ontology annotations
Aspect: biological process
Evidence codes: IBA biological aspect of ancestor

Genes annotated directly (1):
- bfsp1 (beaded filament structural protein 1): involved in, IBA

Further genes annotated to more specific terms (4):
- atf4a (activating transcription factor 4a)
- fn1a (fibronectin 1a)
- pikfyve (phosphoinositide kinase, FYVE finger containing)
- prox1a (prospero homeobox 1a)

GO term: lens fiber cell development
The process whose specific outcome is the progression of a lens fiber cell over time, from its formation to the mature structure. Cell development does not include the steps involved in committing a cell to a lens fiber cell fate. A lens fiber cell is any of the elongated, tightly packed cells that make up the bulk of the mature lens in a camera-type eye.
Identifier: GO:0070307
Synonyms: lens fibre cell development
Parent terms: is a epithelial cell development; part of lens fiber cell differentiation
Child terms with annotated genes: lens fiber cell morphogenesis (4)
